Organism: Homo sapiens
Source: DisGeNET, all sources
Class: Finding

Score 0.1 to 0.3 (6):
- ADSL (adenylosuccinate lyase)
- TYMP (thymidine phosphorylase)
- FGFR2 (fibroblast growth factor receptor 2)
- LAMA2 (laminin subunit alpha 2)
- POLG (DNA polymerase gamma, catalytic subunit)
- UBE2A (ubiquitin conjugating enzyme E2 A)

Disease: Hypointensity of cerebral white matter on MRI
UMLS: C4020908
